Organism: Homo sapiens
Source: Enrichr library Rummagene kinases
Set type: gene sets mined from supplementary tables of open-access papers
Resource: https://rummagene.com/

Genes (55):
FLNB, FRAT1, MYL2, HADH, MAP7, TAF10, FAP, SERPINE1, LYN, MAPRE1, ADM, TCOF1, RYR1, CRISP2, LGALS3, CSN1S1, TNF, ASIC2, F13B, CMPK2, NAMPT, BRCA1, OPN1MW3, UBE2L6, MMP9,
DCXR, ECHS1, SUV39H1, COX5A, PREB, CDKN1C, PSMB2, ISOC1, NDUFAB1, JAG2, KIF22, PRF1, MSMB, ECH1, EBI3, ABCC1, ERGIC3, GCG, ELP4, OPN1MW2, ADGRL2, ABCG8, OPN1LW, OPHN1, CD40LG,
CAMK4, AHR, OPN1MW, MAP2K3, GNPDA1

Set: PMC7300082-41598 2020 66556 MOESM11 ESM.xlsx-Supplementary Table 10-MAP3K8 MAP3K8
Study: PMC7300082
